Gene class: Dipeptidase
Species: Homo sapiens
Database: Human Protein Atlas

Genes (5):
- DPEP1 (dipeptidase 1)
- DPEP2 (dipeptidase 2)
- FOLH1 (folate hydrolase 1)
- NAALAD2 (N-acetylated alpha-linked acidic dipeptidase 2)
- PEPD (peptidase D)
